# RPL26

Organism: Homo sapiens
Source: Enrichr library huMAP
Set type: proteins that physically interact with the named protein or belong to its complex
Resource: http://proteincomplexes.org/

Genes (57):
RPS3, FTSJ3, DDX21, RPL39, RPS9, RPL6, LARP1, MRPS22, RPS15, DDX24, RPL34, DDX27, LYAR, RPS3A, RPS25, REXO4, NSA2, RRP1B, RPF2, NOLC1, EBNA1BP2, RPL26L1, GTPBP4, DHX57, DHX30,
RPL30, MYBBP1A, RPL13, FYTTD1, NAP1L1, RPL21, YBX1, PES1, IGF2BP3, RPL36AL, GZF1, RPS8, FAU, RPL7, RRP9, DKC1, IMP3, RBM28, NOP16, RPL14, RRS1, NOP53, RPS4X, ZC3HAV1, RPLP2,
RPL3, RPL27, ZNF771, TENT4B, RPL36A, GNL3, STAU2
